# BIRC5

Organism: Homo sapiens
Source: miEAA, NPInter mature

microRNAs (62):
hsa-miR-10a-3p, hsa-miR-10b-3p, hsa-miR-1225-3p, hsa-miR-1226-3p, hsa-miR-1229-3p, hsa-miR-1251-5p, hsa-miR-1253, hsa-miR-125b-2-3p, hsa-miR-128-3p, hsa-miR-130b-3p, hsa-miR-135a-5p, hsa-miR-135b-3p, hsa-miR-136-3p, hsa-miR-138-2-3p, hsa-miR-140-3p, hsa-miR-149-3p, hsa-miR-183-3p, hsa-miR-191-3p, hsa-miR-200a-5p, hsa-miR-2113, hsa-miR-2115-3p, hsa-miR-218-1-3p, hsa-miR-26a-1-3p, hsa-miR-26a-2-3p, hsa-miR-301a-3p,
hsa-miR-3065-3p, hsa-miR-3120-3p, hsa-miR-3192-5p, hsa-miR-32-3p, hsa-miR-326, hsa-miR-330-3p, hsa-miR-335-3p, hsa-miR-34a-3p, hsa-miR-34c-5p, hsa-miR-377-3p, hsa-miR-409-3p, hsa-miR-423-3p, hsa-miR-4252, hsa-miR-4279, hsa-miR-4311, hsa-miR-4318, hsa-miR-449a, hsa-miR-449b-3p, hsa-miR-483-3p, hsa-miR-491-3p, hsa-miR-494-3p, hsa-miR-515-3p, hsa-miR-516a-3p, hsa-miR-516b-3p, hsa-miR-519e-3p,
hsa-miR-545-3p, hsa-miR-548a-3p, hsa-miR-548e-3p, hsa-miR-548f-3p, hsa-miR-548g-3p, hsa-miR-548p, hsa-miR-548q, hsa-miR-548x-3p, hsa-miR-575, hsa-miR-641, hsa-miR-93-3p, hsa-miR-936
